Organism: Homo sapiens
Source: miEAA, miRWalk GO mature

microRNAs (13):
- hsa-miR-7-5p
- hsa-miR-505-3p
- hsa-miR-34a-5p
- hsa-miR-708-5p
- hsa-miR-30d-5p
- hsa-miR-98-5p
- hsa-miR-1296-5p
- hsa-miR-1-3p
- hsa-miR-124-3p
- hsa-miR-122-5p
- hsa-miR-132-3p
- hsa-let-7b-5p
- hsa-miR-155-5p

microRNA set: GO0006903 vesicle targeting
